# caudal fin upper lobe

Organism: Danio rerio
Source: ZFIN single-gene phenotypes, by affected structure or process
Aspect: zebrafish anatomy

Surface structure that is the dorsal portion of the caudal fin.

Genes whose perturbation gives this phenotype (8):
- usp5 (ubiquitin specific peptidase 5 (isopeptidase T)): (fused with caudal fin lower lobe) AB + MO1-usp5 ZDB-PUB-100105-30
- parvaa (parvin, alpha a): (rough) parvaa<hi1320Tg/hi1320Tg> ZDB-PUB-040708-1
- usp3 (ubiquitin specific peptidase 3): (fused with caudal fin lower lobe) AB + MO2-usp3 ZDB-PUB-100105-30
- vcpip1 (valosin containing protein (p97)/p47 complex interacting protein 1): (fused with caudal fin lower lobe) AB + MO1-vcpip1 ZDB-PUB-100105-30
- slc43a2a (solute carrier family 43 member 2a): (decreased length) slc43a2a<dmh26/+> (AB) ZDB-PUB-210918-31
- usp7 (ubiquitin specific peptidase 7 (herpes virus-associated)): (fused with caudal fin lower lobe) AB + MO1-usp7 ZDB-PUB-100105-30
- lof: (increased length) lof<dt2/+> ZDB-PUB-210918-31
- hoxb13a (homeobox B13a): (decreased length) hoxb13a<udc4/udc4> ZDB-PUB-240120-4; (has extra parts of type caudal fin procurrent ray) hoxb13a<udc4/udc4> ZDB-PUB-240120-4

Identifier: ZFA:0001604
Synonyms: caudal fin dorsal lobe
Parent terms: is a anatomical entity; is a surface structure; part of caudal fin
